# external sensory organ precursor cell I

Organism: Drosophila melanogaster
Source: FlyBase phenotype annotations (phenotypic class, or the anatomical structure affected)

First-order precursor cell: mother of all the clonally related cells of an external sensory organ.

Genes whose perturbation gives this phenotype (9):
- CRMP (Collapsin Response Mediator Protein): Crmp<unspecified> (somatic clone) PMID:23720047
- dlg1 (discs large 1): dlg1<sw> PMID:11509184; dlg1<18> PMID:11509184
- dsh (dishevelled): dsh<1> PMID:9603522
- fz (frizzled): fz<25> PMID:9603522
- neur (neuralized): neur<11> (increased number) PMID:12852858
- numb (numb): numb<S52F.hs.Tag:MYC> (heat sensitive) PMID:16139215; numb<S52F> (somatic clone) PMID:16139215; numb<15> (somatic clone) PMID:23720047; 1 more
- par-6 (par-6): par-6<Δ226> (P-stage) PMID:25843034
- Sec5 (Secretory 5): Sec5<unspecified> (somatic clone) PMID:23720047
- temp (tempura): temp<A> (somatic clone) PMID:24492843

Identifier: FBbt:00005165
Synonyms: external sensory organ sensory mother cell
Parent terms: is a sensory mother cell; is a external sensory organ precursor cell
